Organism: Pseudomonas aeruginosa PAO1
Source: iModulonDB, dataset precise364
Method: independent component analysis of an RNA expression compendium
Expression variance explained: 0.27%

Member genes:
- PA0848: alkyl hydroperoxide reductase [Post-translational modification, protein turnover,and chaperones]
- PA2274: hypothetical protein
- PA2275: alcohol dehydrogenase [Energy production and conversion]
- PA3718: major facilitator superfamily transporter [Amino acid transport and metabolism]
- mexG (PA4205): hypothetical protein [Function unknown]
- mexH (PA4206): resistance-nodulation-cell division (RND) efflux membrane fusion protein [Cell wall/membrane/envelope biogenesis]
- mexI (PA4207): resistance-nodulation-cell division (RND) efflux transporter [Intracellular trafficking, secretion, and vesicular transport]
- opmD (PA4208): hypothetical protein [Cell wall/membrane/envelope biogenesis]

iModulon: SoxR iModulon
Regulator: SoxR
Function: RND efflux pump
Category: Defense Mechanisms
Overlap with the known regulon: precision 75%, recall 86%
